microRNA set: urea transport (GO:0015840)
Species: Homo sapiens
Database: miEAA, GO Annotations indirect mature

microRNAs (2):
- hsa-miR-3613-3p
- hsa-miR-375-3p
